# first spliceosomal transesterification activity

Organism: Saccharomyces cerevisiae S288C
Source: Gene Ontology annotations
Aspect: molecular function
Evidence codes: IC inferred by curator; IDA direct assay; IGI genetic interaction; IMP mutant phenotype

Catalysis of the first transesterification reaction of spliceosomal mRNA splicing. The intron branch site adenosine is the nucleophile attacking the 5' splice site, resulting in cleavage at this position. In cis splicing, this is the step that forms a lariat structure of the intron RNA, while it is still joined to the 3' exon.

Genes annotated directly (10):
- CWC25 (U2-type spliceosomal complex subunit CWC25): enables, IDA PMID:37858289
- IST3 (U2 snRNP complex subunit IST3): contributes to, IDA PMID:11287609; IMP PMID:11287609
- ISY1 (Isy1p): contributes to, IGI with SNR6 PMID:16103217
- NTC20 (Ntc20p): contributes to, IC PMID:11018040
- PRP28 (mRNA splicing protein PRP28): enables, IMP PMID:7520570
- PRP45 (mRNA splicing protein PRP45): contributes to, IC PMID:12554883
- SNT309 (Snt309p): contributes to, IC PMID:9528791
- SYF1 (mRNA splicing protein SYF1): contributes to, IC PMID:11105756; IC PMID:11842115
- SYF2 (Syf2p): contributes to, IC PMID:11105756; IC PMID:11842115
- YJU2 (mRNA splicing protein YJU2): contributes to, IDA PMID:17515604

Identifier: GO:0000384
Parent terms: is a catalytic activity, acting on RNA
